# establishment of protein localization

Organism: Dictyostelium discoideum
Source: Gene Ontology annotations
Aspect: biological process
Further genes annotated only to more specific terms: 314
Evidence codes: IMP mutant phenotype

The directed movement of a protein to a specific location.

Genes annotated directly (4):
- racC (Rho GTPase): acts upstream of or within, IMP PMID:16968699
- dimB (hypothetical protein): involved in, IMP (has input dimA; has end location nucleus) PMID:16410410
- plc (phosphoinositide-specific phospholipase C): involved in, IMP (has input pten; part of response to folic acid) PMID:23132928
- abiA (component of SCAR regulatory complex): acts upstream of or within, IMP PMID:18261908

Identifier: GO:0045184
Synonyms: establishment of protein localisation; protein positioning; protein recruitment
Parent terms: is a establishment of localization
Child terms with annotated genes: protein targeting (55); protein transport (261); establishment of protein localization to extracellular region (19); establishment of protein localization to organelle (109); establishment of protein localization to membrane (64)
